Transcription factor: ZNF563 (zinc finger protein 563)
Species: Homo sapiens
Database: ChEA3 tissue library, cervix
Content: genes co-expressed with the factor in samples of this tissue

Co-expressed genes (300):
RP3-468K18.5, AOX2P, RP11-244E17.1, TMEM74B, RP5-1118D24.2, FFAR1, RP11-44F14.1, MT1B, OR7E37P, CYSLTR2, TXNP3, RPL23AP58, GLB1L, RPL10P1, RBM22P2, AC073065.3, RAB6D, TNFRSF13B, PGF, AC011380.8, ZNF433, RP11-383F6.1, MTATP6P2, DRC9, RP11-432F4.2,
KCNJ14, CHORDC1, RP11-422P24.9, ZFAND2A, RP3-347M6.1, MT1G, LLPH, CRHR2, GRIN2B, CTD-2349P21.1, TPMTP1, TRPV3, TG, RFTN2, RPL23P10, IRGM, RP11-624J6.2, FTH1P1, FUT2BP, AC243756.1, SAP30BP, IZUMO1, RP11-713H12.2, GMEB1, NPM1P14,
FBXW7, GRM6, MROH8, DDX43, KCNK6, OR7D2, RP11-681N23.1, KBTBD8, CATSPERG, MMP8, CHP2, SIGLEC5, RPL21P43, PUS10, AC006994.1, ZNF701, MRPL49P1, WHAMMP2, MT1H, FAM106A, HTR7P1, CGAS, RP11-259P15.1, SGK3, MT1A,
TYW1B, DNTTIP2, ZNF597, KLHL6, TMEM212, SLC25A53, ELOC, UNC79, RPS3AP43, RPS3AP22, CYB5R4, RPL23AP65, ZNF585A, CACYBPP2, PLEKHD1, RP11-190C22.1, LIAS, RPL7P41, NHLH2, SMIM7, UEVLD, FBXW10, ZNF143, XAF1, ZNF394,
SDAD1P1, NIM1K, RP11-248E9.7, ZNF549, SLC22A16, ADAP1, ARHGAP30, EFCAB12, NAALAD2, LIX1, HLA-DPA2, CYP4F8, RP11-851M3.1, RPS19P3, HSP90AA2P, F5, ZNF663P, GPN2, AC004980.9, SLC51A, RP11-461G12.2, RABGAP1L, METTL25, SPINK1, PHF11,
RP11-400K9.1, AC016708.2, CACNB4, PRKY, MBP, IRAK2, UTS2B, RP11-630I5.1, RP11-15E18.5, RPL31P61, RP11-64C12.3, LAT2, UBBP4, ZNF844, RP11-218F4.2, NPFFR1, RILPL2, ONECUT3, ZNF681, EIF4E, NBPF25P, MTCO3P5, CFAP221, CLIC2, CERKL,
IRF8, BMP3, TMPRSS12, AC015688.3, ANGPT4, RAB3IP, RPS11P5, RASGEF1B, LDHBP1, PTGES3L, SETP10, PXT1, RP11-529H22.1, ASB18, PDC, RRN3P1, RTP4, CYP27C1, EIF1AXP1, SAMM50P1, RP11-473O4.1, NIFKP6, INPP5D, RPL23AP70, RP11-667K14.8,
ANKRD55, AC006994.3, RETN, CLEC9A, CICP19, RP4-792G4.3, UCP1, ADAM30, MIP, TTC7B, RP11-293D9.2, CIR1P1, UBTFL8, RPL7P45, RP1-217P22.2, SRSF10P1, RP11-640M9.4, NPM1P52, SETP8, NSUN3, HMGB1P20, RP1-95L4.3, KRR1P1, SNIP1, RNF183,
AC111155.1, SNRPEP6, RPS3AP54, SOWAHA, TUT7, RP1-76C18.1, PBOV1, RP11-40H20.5, AC007229.3, MTATP8P2, NPM1P5, LDHAL6A, RPL7P8, RPS26P28, KIAA2012, RP11-876N24.1, NOD2, SLA2, MTMR8, RP4-785G19.2, RP11-819M15.2, RP11-597G23.1, ZNF347, ZNF599, ZNF582,
S1PR3, RP11-214N15.5, HECW2, RPS12P28, FUT1, YWHAZP4, PPIAP23, RP11-177B4.1, DNAJB6, USP38, RP11-731J8.1, ANKRD34B, FDCSP, SLAMF7, RP11-543P15.1, EEF1DP1, CRYZL1, TFEC, TEX14, FCRL1, CTA-215D11.4, HTRA4, PLA1A, ZNF165, SRSF12,
C12orf76, FAM124B, RPS4XP20, GOLGA6L7, RP11-488L18.1, ZNHIT3, PARP8, AC105339.1, DCHS2, MTCO1P53, TSPAN31, RPL3P5, MTND2P12, NEB, CEP135, MYCBPAP, CCL22, SLC35E3, RP11-139K1.2, SINHCAFP2, SLC25A21, TTC32, P2RX5-TAX1BP3, RIT1, AP000281.1,
RP11-809N15.3, ADAMTSL2, JMJD6, HYPK, AKNAD1, ZBTB43, RGCC, AC092066.6, SRBD1, ZNF527, LILRA2, RNF157, TPH2, RNASE3, TTC21A, GGCX, ANKRD22, IER5, ZFP14, C9orf85, SYS1, RP11-221H10.2, HSPA6, TTC39B, TRPM3
